Phenotype: chemical compound accumulation: increased (adenosine)
Species: Saccharomyces cerevisiae S288C
Database: Saccharomyces Genome Database phenotype annotations
Parent terms: is a chemical compound accumulation: increased

Genes whose perturbation gives this phenotype (2):
- MET4 (Met4p): activation, classical genetics, methionine (10mM), large increase in adenosine content at 24 hours in cells treated with 10 mM methionine PMID:42236438
- SMN1 (Smn1p): overexpression, classical genetics, accumulation of adenosine relative to wt cells PMID:35123996
